Organism: Homo sapiens
Source: GeneSigDB
Tissue: Stem Cell
Study organism: Human
Platform: Affymetrix human genome U133 (HG-U133A and HG-133B)
Source paper: PMID 15466190, TableS31

Genes (90):
- TNFSF10 (TNF superfamily member 10)
- LIPG (lipase G, endothelial type)
- PALM2AKAP2 (PALM2 and AKAP2 fusion)
- DIRAS3 (DIRAS family GTPase 3)
- SASH1 (SAM and SH3 domain containing 1)
- PDE10A (phosphodiesterase 10A)
- TMEM200A (transmembrane protein 200A)
- VEGFA (vascular endothelial growth factor A)
- CTB-36O1.6
- HMGB1 (high mobility group box 1)
- GNA13 (G protein subunit alpha 13)
- PLTP (phospholipid transfer protein)
- SYTL2 (synaptotagmin like 2)
- NRK (Nik related kinase)
- COL1A1 (collagen type I alpha 1 chain)
- ISYNA1 (inositol-3-phosphate synthase 1)
- TRIB2 (tribbles pseudokinase 2)
- ETS1 (ETS proto-oncogene 1, transcription factor)
- RFTN1 (raftlin, lipid raft linker 1)
- ZRANB1 (zinc finger RANBP2-type containing 1)
- KRT19 (keratin 19)
- PCDHGC5 (protocadherin gamma subfamily C, 5)
- FAM167A (family with sequence similarity 167 member A)
- ADGRL4 (adhesion G protein-coupled receptor L4)
- HOXB3 (homeobox B3)
- SEL1L3 (SEL1L family member 3)
- SHISA2 (shisa family member 2)
- RASA3 (RAS p21 protein activator 3)
- DUSP6 (dual specificity phosphatase 6)
- ABTB3 (ankyrin repeat and BTB domain containing 3)
- PPP6R3 (protein phosphatase 6 regulatory subunit 3)
- S100A1 (S100 calcium binding protein A1)
- PALLD (palladin, cytoskeletal associated protein)
- NUCKS1 (nuclear casein kinase and cyclin dependent kinase substrate 1)
- UBASH3B (ubiquitin associated and SH3 domain containing B)
- PON2 (paraoxonase 2)
- CALU (calumenin)
- KHDRBS1 (KH RNA binding domain containing, signal transduction associated 1)
- DNER (delta/notch like EGF repeat containing)
- CALD1 (caldesmon 1)
- SPIN1 (spindlin 1)
- F2RL2 (coagulation factor II thrombin receptor like 2)
- TMEM97 (transmembrane protein 97)
- C2orf69 (chromosome 2 open reading frame 69)
- C1QTNF3 (C1q and TNF related 3)
- SLC7A5 (solute carrier family 7 member 5)
- EFEMP1 (EGF-like fibulin extracellular matrix protein 1)
- GPX3 (glutathione peroxidase 3)
- MMP14 (matrix metallopeptidase 14)
- MFGE8 (milk fat globule EGF and factor V/VIII domain containing)
- LRR1 (leucine rich repeat protein 1)
- LRRK1 (leucine rich repeat kinase 1)
- AC090937.2
- NSFL1C (NSFL1 cofactor)
- COL5A2 (collagen type V alpha 2 chain)
- TNFRSF11B (TNF receptor superfamily member 11b)
- PSAT1 (phosphoserine aminotransferase 1)
- MMP1 (matrix metallopeptidase 1)
- CFI (complement factor I)
- ELK3 (ETS transcription factor ELK3)
- SCARB2 (scavenger receptor class B member 2)
- PRAME (PRAME nuclear receptor transcriptional regulator)
- SLC38A1 (solute carrier family 38 member 1)
- FN1 (fibronectin 1)
- MGME1 (mitochondrial genome maintenance exonuclease 1)
- HLA-B (major histocompatibility complex, class I, B)
- AC000120.8
- PRXL2A (peroxiredoxin like 2A)
- IL13RA1 (interleukin 13 receptor subunit alpha 1)
- RAD23B (RAD23 nucleotide excision repair protein B)
- SERPINB2 (serpin family B member 2)
- AFAP1L1 (actin filament associated protein 1 like 1)
- CCN2 (cellular communication network factor 2)
- ASNS (asparagine synthetase (glutamine-hydrolyzing))
- CYP1B1 (cytochrome P450 family 1 subfamily B member 1)
- MTHFD1L (methylenetetrahydrofolate dehydrogenase (NADP+ dependent) 1 like)
- SSR3 (signal sequence receptor subunit 3)
- FRMD6 (FERM domain containing 6)
- HDHD5 (haloacid dehalogenase like hydrolase domain containing 5)
- CD74 (CD74 molecule)
- BNIP3 (BCL2 interacting protein 3)
- GSN (gelsolin)
- TOX2 (TOX high mobility group box family member 2)
- ASAP1 (ArfGAP with SH3 domain, ankyrin repeat and PH domain 1)
- NPM1 (nucleophosmin 1)
- FOXD1 (forkhead box D1)
- NOP58 (NOP58 ribonucleoprotein)
- PRSS23 (serine protease 23)
- IER5 (immediate early response 5)
- EIF3D (eukaryotic translation initiation factor 3 subunit D)

Signature: StemCell_Moreno04_101genes
Table S3: Genes Similar in HEK-TERST and HEK-TERASB56
